# combined oxidative phosphorylation deficiency 49

Organism: Rattus norvegicus
Source: Alliance of Genome Resources disease annotations
Evidence codes: IEA electronic annotation

A combined oxidative phosphorylation deficiency that has material basis in homozygous or compound heterozygous mutation in the MIEF2 gene on chromosome 17p11.2.

Associated genes (1):
- Mief2 (mitochondrial elongation factor 2): implicated via orthology, IEA based on MIEF2 (Hsa)

Identifier: DOID:0112110
Synonyms: COXPD49
Parent terms: is a autosomal recessive disease; is a combined oxidative phosphorylation deficiency
